# Granulocyte, Peripheral blood, Acute B Lymphoblastic Leukemia

Organism: Homo sapiens
Source: CellMarker 2.0
Tissue: Peripheral blood
Condition: Acute B Lymphoblastic Leukemia

Marker genes (1):
- Gr1: experiment (PMID 30643249)

Cell Ontology: CL:0000094
Papers: PAX5-driven subtypes of B-progenitor acute lymphoblastic leukemia. Nature genetics 2019 (PMID 30643249)
